# RNA polymerase III cis-regulatory region sequence-specific DNA binding

Organism: Homo sapiens
Source: Harmonizome dataset GO Molecular Function Annotations 2025
Set type: molecular function
Association: gene-molecular function associations from curated gene annotations
Measurement: association by literature curation

Genes (7):
- BRF1 (BRF1 general transcription factor IIIB subunit)
- BRF2 (BRF2 general transcription factor IIIB subunit)
- GTF3C5 (general transcription factor IIIC subunit 5)
- MAF1 (MAF1 negative regulator of RNA polymerase III)
- MTOR (mechanistic target of rapamycin kinase)
- SNAPC3 (small nuclear RNA activating complex polypeptide 3)
- SNAPC4 (small nuclear RNA activating complex polypeptide 4)

Link: http://amigo.geneontology.org/amigo/term/GO:0000992
